Organism: Saccharomyces cerevisiae S288C
Source: Alliance of Genome Resources disease annotations
Evidence codes: IEA electronic annotation

Associated genes (2):
- IDP2 (isocitrate dehydrogenase (NADP(+)) IDP2): implicated via orthology, IEA based on Idh2 (Mmu)
- IDP3 (isocitrate dehydrogenase (NADP(+)) IDP3): implicated via orthology, IEA based on Idh2 (Mmu)

Further genes annotated to more specific terms (24):
SIR2, HRP1, BOR1, VPH1, RET1, POL30, GEF1, FUN26, HOG1, GLR1, CDC48, STE7, PHO8, SEC27, PBS2, RCH1, PAC2, RTG3, SAC6, STV1, HST1, SOD2, NOP13, RPT6

Disease: bone remodeling disease
A bone disease that results in formation or resorption abnormalities located in bone.
Identifier: DOID:0080005
Parent terms: is a bone disease
Child terms with annotated genes: bone resorption disease (10); osteomalacia (1); rickets (2); hyperostosis (6); osteosclerosis (8)
